Organism: Rattus norvegicus
Source: Gene Ontology annotations
Aspect: biological process
Evidence codes: IEA electronic annotation; ISO sequence orthology

Genes annotated directly (1):
- Sema3a (semaphorin 3A): involved in, ISO

Genes annotated directly: involved in, IEA; ISO (4):
Nrp1, Plxna3, Plxna4, Sema3f

GO term: trigeminal nerve structural organization
The process that contributes to the act of creating the structural organization of the oculomotor nerve. This process pertains to the physical shaping of a rudimentary structure. The trigeminal nerve is composed of three large branches. They are the ophthalmic (V1, sensory), maxillary (V2, sensory) and mandibular (V3, motor and sensory) branches. The sensory ophthalmic branch travels through the superior orbital fissure and passes through the orbit to reach the skin of the forehead and top of the head. The maxillary nerve contains sensory branches that reach the pterygopalatine fossa via the inferior orbital fissure (face, cheek and upper teeth) and pterygopalatine canal (soft and hard palate, nasal cavity and pharynx). The motor part of the mandibular branch is distributed to the muscles of mastication, the mylohyoid muscle and the anterior belly of the digastric. The mandibular nerve also innervates the tensor veli palatini and tensor tympani muscles. The sensory part of the mandibular nerve is composed of branches that carry general sensory information from the mucous membranes of the mouth and cheek, anterior two-thirds of the tongue, lower teeth, skin of the lower jaw, side of the head and scalp and meninges of the anterior and middle cranial fossae.
Identifier: GO:0021637
Synonyms: trigeminal nerve structural organisation
Parent terms: is a cranial nerve structural organization; part of trigeminal nerve morphogenesis
